Disease: Osteogenesis imperfecta type III (disorder)
Species: Homo sapiens
Database: DisGeNET, all sources
UMLS: C0268362
Class: Disease or Syndrome

Score 0.3 or more (11):
- COL1A1 (collagen type I alpha 1 chain)
- COL1A2 (collagen type I alpha 2 chain)
- SERPINH1 (serpin family H member 1)
- WNT1 (Wnt family member 1)
- FKBP10 (FKBP prolyl isomerase 10)
- BMP1 (bone morphogenetic protein 1)
- SERPINF1 (serpin family F member 1)
- PPIB (peptidylprolyl isomerase B)
- CRTAP (cartilage associated protein)
- P3H1 (prolyl 3-hydroxylase 1)
- CREB3L1 (cAMP responsive element binding protein 3 like 1)

Score 0.1 to 0.3 (1):
- SMPD3 (sphingomyelin phosphodiesterase 3)

Score below 0.1, mostly text-mined (6):
- DMD (dystrophin)
- PLOD2 (procollagen-lysine,2-oxoglutarate 5-dioxygenase 2)
- BEST1 (bestrophin 1)
- TENT5A (terminal nucleotidyltransferase 5A)
- MIR29B1 (microRNA 29b-1)
- MIR29B2 (microRNA 29b-2)
